PMC6900666 F7
Homo sapiens, Enrichr library PFOCR Pathways 2023

Study: PMC6900666
Set type: genes read from a pathway figure of a published paper
Resource: https://pfocr.wikipathways.org/

Genes (14):
- FLCN (folliculin)
- EBP (EBP cholestenol delta-isomerase)
- MTOR (mechanistic target of rapamycin kinase)
- PTEN (phosphatase and tensin homolog)
- DEPTOR (DEP domain containing MTOR interacting protein)
- MAK (male germ cell associated kinase)
- TTI1 (TELO2 interacting protein 1)
- SESN2 (sestrin 2)
- RICTOR (RPTOR independent companion of MTOR complex 2)
- RNF152 (ring finger protein 152)
- RHEB (Ras homolog, mTORC1 binding)
- EIF4E (eukaryotic translation initiation factor 4E)
- EIF4B (eukaryotic translation initiation factor 4B)
- GAB2 (GRB2 associated binding protein 2)
